# PMC6420765-12864 2019 5550 MOESM5 ESM.xlsx-D9 Vs D15-Unnamed 5 CENPX

Organism: Homo sapiens
Source: Enrichr library Rummagene transcription factors
Set type: gene sets mined from supplementary tables of open-access papers
Resource: https://rummagene.com/

Genes (32):
- OTX2 (orthodenticle homeobox 2)
- SOD3 (superoxide dismutase 3)
- OTX1 (orthodenticle homeobox 1)
- CYP26C1 (cytochrome P450 family 26 subfamily C member 1)
- CTSL (cathepsin L)
- SALL1 (spalt like transcription factor 1)
- LIN28A (lin-28 RNA binding posttranscriptional regulator A)
- ZWINT (ZW10 interacting kinetochore protein)
- CD34 (CD34 molecule)
- FGF8 (fibroblast growth factor 8)
- MYBL2 (MYB proto-oncogene like 2)
- FOXI3 (forkhead box I3)
- SOX2 (SRY-box transcription factor 2)
- ENHO (energy homeostasis associated)
- ACTA2 (actin alpha 2, smooth muscle)
- HAS2 (hyaluronan synthase 2)
- LRRTM1 (leucine rich repeat transmembrane neuronal 1)
- NPY (neuropeptide Y)
- SIX1 (SIX homeobox 1)
- CYP26A1 (cytochrome P450 family 26 subfamily A member 1)
- LRRC4 (leucine rich repeat containing 4)
- KEL (Kell metallo-endopeptidase (Kell blood group))
- TCTA (T cell leukemia translocation altered)
- CLN6 (CLN6 transmembrane ER protein)
- APLNR (apelin receptor)
- SOST (sclerostin)
- CTSV (cathepsin V)
- SERTM2 (serine rich and transmembrane domain containing 2)
- TRIML2 (tripartite motif family like 2)
- DDIT4L (DNA damage inducible transcript 4 like)
- KLF1 (KLF transcription factor 1)
- CMTM5 (CKLF like MARVEL transmembrane domain containing 5)

Study: PMC6420765
